GO term: telomerase holoenzyme complex
Species: Caenorhabditis elegans
Database: Gene Ontology annotations
Description: Telomerase is a ribonucleoprotein enzyme complex, with a minimal catalytic core composed of a catalytic reverse transcriptase subunit and an RNA subunit that provides the template for telomeric DNA addition. In vivo, the holoenzyme complex often contains additional subunits.
Identifier: GO:0005697
Parent terms: is a nuclear protein-containing complex; is a catalytic complex; is a ribonucleoprotein complex
Aspect: cellular component
Evidence codes: IBA biological aspect of ancestor

Genes annotated directly (1):
- smg-6 (PIN domain-containing protein;PINc domain-containing protein): part of, IBA
